Nipped-B (part 2 of 2)
Drosophila melanogaster, TFLink, small- and large-scale evidence

Targets, continued:
CG1582, CG5326, CG2218, pip, mus201, aurA, CG1532, Sec3, SRPK-RC, Tbce, Sin3A, mus101, RpL35-RA, CG15443, l(2)k09848, AP-2alpha, CG33453, CG31717, Hydr1, CG33695, Eph, Ubr3, Pura, CG45087, CG7382,
CG8728, mRpS6, CG17090-RA, vg, CG8818, Ubc6, Ssdp, Vlet, xmas, CG34231, Muted, CG13344, CG1492, CG46385, Dronc, CG2321, CG14132, CG13024, Sac1, CG14130, pnr, CG2712, NHP2, Cep97, CG3609,
mRpS26, DnaJ-H-RB, C3G, CG4452, Claspin, Fbxl7, spoon, CG5160, NimC4, CG43116, Msr-110, CG5447, CG34054, CG31100, CG33981, Mob4, CG1486, CG12730, MtnA, crim, CG32705, CG34112, CG4537, CG14995-RD, AhcyL1,
CG2162, csw, CG13886, Aprt, Pop1, Su(var)3-9, beag, CG7987, sds22, CG10555, Pcif1, TER94, YL-1, CG3356, CCT6, cv, Tbc1d22, Dyro, NK7.1, eIF4G1, CG2201, Fkbp14, Vha100-2, mid, CG31635,
Su(var)3-3, nudC, CG9480, mthl9, nsl1, CG43155, MBD-R2, CG33181-RD, Syx7, CG6282, CG33170, retn, hng1, Lis-1, CG4174, SmF, SC35, CG8929, ova, CG14829, CG14353-RA, Dcr-2-RA, Trf4-1, ND-51, trio-RA,
CG11839-RA, Myb, Mesh1, Usp32, Taf10, CG43844, Sb, jar, CG11257, sv, pre-mod(mdg4)-K, sns, Rpt6, Coa7, CG4497, CG14446-RA, Klp64D, CG11076, Ras64B, Pvf1, r-l, CG16700, ftz-f1, mthl14, mfas-RO,
Nup205, CG17019, Bro, CG32700, abd-A, CG5793, Tmep, CG8677, CG7168, CG9205, CG8673, tna, CG32202, CG12814, alt, Gint3, cmb, His2Av, CG11444, cbc, lin, RanBPM, Dad, CG10332, pre-mod(mdg4)-O,
FoxK, Ppcdc, REPTOR-BP, subdued, PXo, CG6324, CG9917, CG11293-RA, Ravus, EMC7, Tdg, Pax-RF, CG17186, Dip-B, CG10284, eya, CG11198-RA, Ref1, CG30289, spin, Hexo2, CG3277, CG6040, Syb, nahoda,
CG7530, Xrp1, CG4984, RpL24-like, Dhit, CG5273, CG15784, CG11050, Targ2, Roe1, GM130, eIF4EHP, GlcT, Helz, scaf, CG13893, pigs, GLS, CG40191, CG6356, AP-1mu, Scsalpha1, CG30466, CG12728, nrv3,
CG10874, eIF3k, Agpat3, CG14795, RpL29, eIF3d1, Hsp68, CG10005, Scm, CG33203, Sxl, CG10510, CG31626, CG18659, Rubicon, CG46310, shd, shop, CG17667-RB, CG8837, frtz, IKKbeta, Ercc1, Toll-9, dve,
mRpS7, mus312, Hecw, msl-2, WDR79, Hacl, Nup62, Pngl, Iswi, Myc, CG9932, CG11049-RE, ine, CG13073, Bin1, CG34125, ScpX, Ir48c, CG4733, CG30154-RA, Mrp4, CG17568, NetB, danr, RpLP1,
Prip, ea, spas, CG12708, ct, beta-Spec, SsRbeta, janB, agt, HP5, CG10565, CG42680, LpR1, Prosalpha6, kek4, ltl, PNKP, CG32182, TfIIEalpha, CG7849, CG30460, CG32141-RA, fkh, CG30100, msi-RB,
Arl4, Pak, CG8204, CG10903, wash, Brr2, Fen1, NP15.6, Glos, SCOT, INPP5E, Spp, cerv, ERR, alien, mas, aSMase, Scgalpha, eEF1beta, Gale, Cand1, Cpes, Pgant1, RpL17, CG5500,
Lk6, MICAL-like, CG2003, CG13086, tj-RB, Bug22, zf30C, RhoU, RhoL, CG13807, ko, CG32708, CG34174, GEFmeso, Top3alpha, stx, Tomosyn, nonA-l, Sec24CD, tmod-RA, drpr, kz, blo, Dif, EndoA,
Rat1, nmd, CG31038-RC, Flo2, CG17600, endos, Lar, CG17508-RA, SkpB, pod1, Hr78, CG34033-RA, Nsun5, prominin-like, CG5877, Grx1, CG34396, CG14543, mRpS9, Hyccin, lost, Idi, CG11737, Elovl7, nclb,
CG9150, Sgt1, beta'COP, Alhambra, tko, enok-RA, CG12676-RA, opa, wrm2, fs(2)ltoPP43-RA, alphaCOP, hng2, U2af38, snRNP-U1-C, Nadk2, l(1)G0289, Hel25E, Saf6-RA, nmdyn-D6, cue, trn-RA, ben, chas, eIF4A, U3-55K,
ND-PDSW, mts, CG34348, E(Pc), colt, Gbeta76C, CYLD, vnc, dhd, CG42694, slo, CG12024-RB, ckd, iPLA2-VIA, Kat60, Dap160, BcDNA.GH06032, CG10211, Sdc, ICA69, wnd, Sfmbt, Tom40, Wsck, CG31793,
Ets97D, eIF2gamma, CG42269, cg, CG31033-RE, Abi, CG14351-RA, Calr, mge, mi, CG17712, Nt5a, CG8312, Orct2, fj, CG31759-RC, Sgt, Nhe1, PIG-C, Tip60, dpr2, GckIII, Nop60B, Hrb98DE, Tsf3,
Diap2, Ntmt, CG14502, step, CG14985, tmod-RC, RasGAP1, park, mei-P26, orb2, zormin, NTPase, CG7991, CG7974, wor, Targ1, CG6537, CG32812, Socs16D, Ten-a, ND-B15, fln, Stat92E, CG10171, Lip4,
Gdap2, CG1648, Sras, IntS10, PAPLA1, pst, esc, CG5541, Cyp6v1, hwt, CG3735, sp3, Npc2a, EMC1, OXA1L, sqh, Cul1, CG10165, mgl, CG6191, Awh, crok, Spt-I, Sp7, NLaz,
Fatp2, Ythdc1, mRpS25, PolQ, Srp54, RhoGAPp190, CdGAPr, Dim1, ms(3)K81, hbs-RB, CG7239, apt, CG7627, yip3, eEF2, CG1677, Pdp, CG14135, CG2865, CG8814, mt:ND4L, srp, Grip91, kin17, Atx2,
PolI, Isha, Rdh1, CG43954, Dek, CG32573-RA, CG46314, CG9920, Caf1-105-RA, Las, Syx1A, Pbp49, CG11844-RB, cana, Axs-RB, CG33171-RE, Nacalpha, unk, CG11986, comm2, CG2617, CG16849-RA, grau, HDAC1, Doa,
Syx17, RpS8, CG8321, CG11504-RA, Pfrx, CG11905-RJ, Spt5, pie, vkg, Drep2, inv, CG32100, rgr-RA, CG1344, CG14990-RA, RpL6, tapas, blow-RB, CG1809, Mtl, CG6983, CG33256-RA, Sar1, CG10864, Buffy,
btn, ASPP, CG34117-RA, CG14292-RA, CG4455, CG10098, ND-18, BcDNA.GH07921, Pu, Prtl99C, Rev1, Gapdh1, CG11859-RA, Sf3a2, CG16908-RA, Blimp-1, Ptp10D, apolpp, mfas-RJ, Nep7, CG8229, polybromo, Neb-cGP, CG13949, wts,
CG5885, Sas10, CG4707, CG15877, CG12617, Tina-1, CG30105, spi, Apc, koko, Prosbeta3, Ino80, Mekk1, NANS, CG4440, CG16974, tral, Reps, SMC1, CG9300, osi, CG9577, Tsp5D, ETHR-RA, stwl,
CG13994, Ocrl, CG12520, Ipk1, Cdc37, betaTub60D, CG8778, CG6424, Nelf-E, Slh, CG8419, Mgat1, Lrp4, mura, Ntf-2r, CG7772, RnrL, snu, CG4360, CG14235-RA, Spps, Grip, Pi3K21B, Lrch, CG12258,
eIF6, CG15098, Ugt35D1, l(3)82Fd-RG, RPA2, mab-21, blot-RB, Nup154, CG12384, CG14104, Ets98B, RluA-2, CHES-1-like-RA, PGAP1, CG14650, MKP-4, ImpL2, CG12290, CG14966, Ada3, Pkcdelta, tacc-RA, Ip6k, CG42389-RG, CG30091,
TfIIFbeta, Tti1, Sh3beta, MED21, dgrn, Pcf11-RA, wit, heca, CG8249, Pitslre, CG17746, chinmo, CG7272, pyd3, CaBP1, CG9643, LPCAT, mRpL28, CG11151, Gart, Spn, twf, CG5577, SLC5A11, lig,
DPCoAC, CG10265-RB, CG42554, CG42360, Tsp66E, CG7255, CG13676, CG30197, BubR1, Svil, CG13004-RA, unpg, Afti, awd, CG7394, 128up, Cph, CG10435, Syx18, Rpn12, CG14647, DNAlig1, Ace, CG11883, Ripalpha,
haf-RA, cmet, Glut4EF, RpS6, RhoGAP18B-RD, GstE12, Wdr62, CG13204, Pif1B, RpS5b, CG9514, CG32017, CG14523-RA, Taf2, chm-RA, RpL35, BcDNA.GH02340, Pdi, Membrin, Atac2, fng, Agpat1, Prosbeta6, RpL34b, Tob,
Pgd, CG32720, CG14860, CG10570, ste24a, glec, Ppn, PAN3, Roc2, VhaPPA1-1, CG12025, Mtch, chic, CG34125-RA, Msp300, bdg, CG3548, Vhl, asf1, mbt, ORMDL, pyd-RJ, CG3862, CG11398, CG13895,
CanA-14F, mrn, Krn, CG31028-RC, Su(z)2, Nedd4, CCHa1-R, CG43102, Blm, p120ctn, Cdc14, Teh1, Kr-h2, CG31126-RA, CG30103, H, Adhr, CG10561, Hr4, slp2, Naa30A, CG11089, l(2)k09913, koi-RA, CG7156,
CG9216, p130CAS, RpS28b, Hmu-RA, wake, CG13954, CG11138-RC, Ssu72, Axs, Vps35, CG15435, Papss, CG10947, ac, Prx2, imd, TpnC73F, smp-30, Coq9, S, lobo, Btnd, CG34347, CG15120, gcm2,
CG34140, Fsn, r2d2, CG12010, CG2246, Start1, ACAT, TTLL4A, CG9967, Seipin, dro6-RA, Prp8, RhoGEF3, RpL23A, CG14269, CG10373-RA, jing, CG1907, gem, Jheh2, CG13630, tth, dpp, CG3894, Alg11,
CG10466, Hsp67Ba, CG30460-RA, stumps, vret, Dyrk3, CG10151-RD, CG31807, Jhbp2, kra, CG12746, robls54B, Map60, Hat1, CG10340, Ugalt, fwd, Ssadh, Vps28, CG4313, Naa80, Ziz, CAP, SF1, nAcRbeta-21C-RB,
GLaz-RA, CCT1, ND-75, Bet5, sotv, Prx6a, ArgRS, Ku80, CG8031, CG8861, eEF1alpha1, svp, Snoo, Kdm3, CG9240, Nadk1b, GrlHz, l(2)not2, nAChRbeta3, Srp14, Ubi-p5E, Noc1, Fatp1, CG3036, Csk,
CG18135-RC, CG16787, run, p120ctn-RA, Idh3g, Pka-R1, CG7420, upd1, CG5676, CG17838-RE, XRCC1, CG11073-RA, SamDC, lap, CG12974, nuf, Pax, Axn, Pld, CCHa2, slp1, BcDNA.LD22679, slf, hyx, CycY,
Prx4, CG9547, Ugt36D1, MFS15, Osi7, faf, CG8388, shot, dar1, RpL18A, CG43246, Tim17b, CG2211, app, CG34244, RagA-B, COX7B, bves, Nmnat, bys, senju, did, CG8675, CG10663, CG46281,
NetA, stai, CG32108-RA, Rint1, CG1440, LanB1, Bre1, CG10353, LeuRS-m, Eaf6, CG32354, CG5068, CG11791, CG5986, CG15525, CG6001, slmo, CG15814, MAPk-Ak2, Srp14-RB, CG10898, CG2818, CG30349, kdn, BuGZ,
Taf4, Gpo1, TfAP-2, dpr16, CG10365, Wdfy2, bnb, CG5966, Rpn9, CG9344, swa, X11L, pll, CG46309, CG5823, CG4074, pAbp, mod, RpS10a, Ca-beta, hppy, egh, CG31126, blow, TBPH,
CG32195-RA, Mocs2A, Haspin, su(Hw), DAAM, vis, Mt2, CG5013, toc, CG17328, CG5697, loj, Fnta, Rcd2, Mad1, CG14257, Ets21C, Rpn7, repo, CG13177, Bdp1, CG30005-RA, PIG-B, CG45218, Trmt61,
Bruce, Hr38, mip120, CG11523, Col4a1, lva, Coq5, ERp44, P58IPK, CG17625, BicD, dtn, CG31759, CG3163, CG2887, CASK, trio, CG15141, SuUR, CG14406-RA, RpS15, SmD1, cora, noi, Nsf2,
CG17338, Spn7-RA, l(2)SH0834, vig, Rtnl1, Pex19, CG10543, yps, Tlk, CG13603, CG6959, sfl, Cdc42, Zmynd8, CG5346, Gpdh1, AnxB10, Papst2, blot, lawc, Sirt7, tzn, PP2A-B'-RK, COX7A, TTLL15,
Arfip, sav, hzg, CG42307, chif, pot, CG14810, HDAC6-RB, sei, Zyx, CG4822, CG13014, DCTN4-p62, mRpL38, HSPC300, Dso2, robo1, fok, Sfxn1-3, Polr2H, tkv, Naa20A, NtR, Slip1, CG11655,
gammaSnap2, T3dh, ena, Optix, foi, BBS1, fab1, Mppe, RpL31, SNF4Agamma, fsd, feo, CG1637, fbp, SPH73, Alg1, bigmax, vn, Trl, pan, mre11, CG31211, dmpd, CG4854, Prx6005-RA,
arx, CG33056-RE, CG31125, pps-RA, CG10344, CG42588, CG6726, Def, lbk, kni, Sec71, CG42260-RA, CG31729, AsnRS, mRpL19, Ype, Nup160, RpS13, ATPsynbeta, CG2924, babos, Epg5, Vajk2, RpL15, Rbf,
CG42340, CG30091-RA, CG11776-RA, trn, CG34015, sano, CG10413, kis-RC, gish, Klp98A, Ufc1, CG7945, CG14971, Ubc2, SMC2, nrv1, CG33303-RA, Diap1, Doc1, Ythdf, Reph, ND-B17, tweek, Hml, UQCR-14,
S6k, Ptp4E-RC, CG7381, ara, CG11180, tra2, RhoGEF2, CG9175, Ube4B, Setx, Ppa, CG17838-RF, ifc, trbl, rngo, Srrm234, CG5149, rogdi, CG42524, sff, CG11247, kkv-RC, CG3407, Chd64, Pepck2,
peng, eIF4H1, Pez, CG14483, CG11367, CG9689, ths-RA, CCT8, Fip1, tkv-RC, mus101-RA, Ran, CG1513, CG13907, pygo, CG9727, ovo, Der-2, Hr3, Nct, MED28, put-RA, Tie, Vang, Paris,
Gdap1, ACSL1, Drice, CG5439, RalGPS, RpL34a, CG8366, CG13088, Dgkepsilon, RpS7, RNaseZ, dysf, coro, CG7997, Anp32a, CG9095, CG32428-RA, Nap1, udd, RpL30, Acox3, spdi, CG40045-RA, CG7646, Tsp96F,
eyg-RA, jet-RA, Psc, trc, Drsl6, Spn28Dc, mRpL16, CG17032, rpr, CG31367-RA, CG1764, Vha55, Mhcl, CG31169-RB, shf, RhoGDI, Sobp, Tudor-SN, luna, melt, CG8180, CG7565, Gprk1, Clic, CG14073,
CG34039-RA, wac, tyf, disp, l(2)tid, CtsK1, CG10747, Idgf3, CG32043-RC, Nup93-1, CG3408, Syngr, PolE2, CG6425, Sec23, SERCA, Pex13, nrv2, CG3777, CG10467, Dus3, Vps24, hfp, CG10543-RC, abo,
CG14285, CG31516, Ubr1, CG13551, CG15412, Sarm, cranky, mbl, CG15767, Snoo-RD, Rhau, Tapdelta, CG15213, uex, Dak1-RA, yip2, qkr58E-2, CG8319, Kdm4B, Tgs1, CG15609-RE, Arc2, VhaM9.7-b, GstD2, CG14642,
vvl, Prx6b, CG7970, CG30046-RB, CG7275, Nf1, sda, eIF2Bepsilon, CG8924, Ndfip, Deaf1, CG3419, pre-mod(mdg4)-B, kipf, Cbl, emc, egl, CG12219, CG32301, CG5455, CG13531, CG34163, nop5, Sik3, CG30122,
rgr, ich, yellow-c, Eb1-RA, Orc1, PlexA, CG11352-RD, CG18428-RA, PIG-Wb, CG7841, RpS24, Pi4KIIalpha, Echs1, Zip89B, TH1, robo2, CG14292, Pka-R2, CG34164, CSN7, CG6293, cav, lectin-37Db, gkt, Tdh,
CG12929-RB, CG3436, CG9590, mRpS17, oys, wgn, E(bx), Tsp39D, Oda, CG12828-RA, betaggt-I, CG31109, IntS6, Zasp52, Usp7, Ncoa6, CG17597, Chd1, eIF4G2, Mgat2, CG32182-RA, CG4554, CG17454-RA, CG6567, fax,
VhaM9.7-c, Slu7, mRpL1, CG1943, CG13300, CG5961, Tango2, pre-mod(mdg4)-P, CG42536-RA, bark, RpS19b, Atg18b, Gbs-70E, Grip75, CG12213-RB, CG30414-RA, CG5355, slx1, Reck, Idgf2, Apl, lilli, dnc, Pfdn6, Rpe,
elav, Not1-RE, garz, CG32369, Hrb87F, CT19744, Remo, Zaf1, GstD9, CG5001, Bub1, CG15404-RA, Mer, Zip88E, ATPsynG, CG33635-RA, CG4022, lmgB, tant, Ac76E, mRpL47, CG41128, NC2beta, saturn, CG10209,
exp, ptc, CG13775, Sox15, Spn88Eb, CG7011, CG7706, CG30389, Drep-2-RC, CG46308, CG10727, CG31998-RA, CheB42c, wap, Su(var)2-10, mei-41, Naa40, CG6928, ball, Est-Q, CG30183, CG32473-RA, Sans, spd-2, lbl,
CG4332, Actbeta, Hsp110, Semp1, opa1-like-RA, CG6276, mTor, CG12828, Tailor, metro, Spase22-23, CG18428, Vps20-RA, CG4098, CG15414, CG11788, sec24-RA, Caf1-180-RB, CG10376, Rbbp5, Usp47, Bx42, scramb2, PCNA2, CG17211-RA,
mahj, phtf, IP3K1, mgr, mRpL4, CG42240, sun, MCU, chico, CG5973, CG2082, Hmt4-20, Mes2, Incenp, mt:ND1, Idh3a, Asap, tnc, wds, TAF1C-like, CG3505, CG12783, Regnase-1, MAN1, Mmp2,
Dora, PolZ1, Adck5, loco, tub, CG11790, Cpr35B, ft, CG9008, barr, Mkp, CG15484, Rgl, CG11777, CG13344-RA, Invadolysin, Amun, ago, Arf1, Idh-RC, porin, Elp6, Vti1b, CG10973, Sirup,
Usp1, Glo1, Taf7, CG32536, CG5274, Zip102B, Mat89Ba, CG12301, CG34417, PIG-L, Nf-YA, CG12929, CG2147, Ir48b, Cyp6d4, E2f2, CG5592, Vti1a, E5, Jhbp4, CPT2, CG5390, EcR, lic, plexA-RB,
Ppat-Dpck, bib, gol, Ranbp16, yrt, CG11617, Irk1, unc-13, Stt3B, CG32320, mib2, CG31342, CG30323, CG42568, CtIP, Gnf1, Rop, capricious-like, RpS21, Capr, Tango5, kal-1-RA, ATP8A, CG4630, nub,
CG33791, Ntan1, Magi, RpL7-like, Mtp, ttm50, ND-13A, Sce, IleRS, nkd, Tollo, mim, Mtmr6, BcDNA.GH02712, CG13151-RA, Tpr2, Fhos, Dlic, Mgat4a, pst-RE, CG14304-RB, CG14995, Ipp, P5CDh1, Vha13,
MsrA, Sms, Nse1, ph-d, CG13966-RA, CG16798, Drip, l(3)psg2, Rcc1, LBR, mthl5, gb, lbk-RA, slow, CG6695, CG5953, CG12818, CG11409, COX5B, DCP2, CG9503, CG7745, alpha-Cat, Rok, IKKepsilon,
CG7386, Coq2, Plod, PheRS-m, Pop2, Rsph1, CG10249-RJ, SCCRO4, CG7120, Eglp1, solo, CG9784, CG15533-RA, edl, Pop5, CG9555, how, lab, CG34132, Ser, Herc4, CG6310, Fer1HCH, JTBR, obst-A,
Wee1, Dgk, CG8568, CG3520, qkr58E-3, CG31678, dmrt93B, Roc1a, CG3632, CG4611, PlexB, mod(mdg4), mei-38, CG11127, prd1, HisRS, pes, wls, Mur89F, mt:ND5, Gem2, CG8765, CG8531, elB, CG3040,
CG31287-RA, CG33679-RA, Flacc, CG11030, RpL36, CG10600, Sucb-RA, vfl-RB, RpL13A, ec, rempA, CG11825, Glys, Klp68D, CheB93b, myo, rad50, CG11686, CG12643, bmm, stet, nab, CG5359, Pino, CG5292,
Pat1, CG8768, Cdk9, CG10286, kis-RA, CG6739, CG42718, fs(1)N, Trf, CG3961, CG6961, CG32767-RB, Cyp1, TFAM, CG5290, Mgtor, ND-13B, Wbp2, Dek-RC, CG45099, CG32345, Tsp3A, mv, CG5787, Dis3,
beta-Man, Ssdp-RB, rho-6, Coq7, Snx16, CG7724, CG6294, CG31636-RA, CG8908, RhoGAP54D, CG8034, TfIIFalpha, CG11271, pps, Mfap1, BcDNA.LD23371, CG31123, 312, CG4610, Alg7, La2, Pde8, brk, Br140, CG15386,
Sps1, Tis11, pths, Tom7, CG5742, CG3880, CG12909, BCL7-like, CtsL1, Boot, grh, CG32428, CG7115, CG5339, Atg1, Ephrin, Pcl, Sf3a1, CkIIalpha, frj, Dph1, Alms1a, dlt, Ptpmeg2, CG13506,
CG42379, achi, CG4806, baz, nst, CG15536, CG13272, ssp2, Pgant9, CycB, Vps50, tgo, TM9SF2, DUBAI, Rpn5, CG9599, CG8441, CG31279-RB, ImpE2, Pak3, Rassf, shps, dgt3, Evi5, CG8600,
CG15120-RA, Asator, SC35-RB, Gbp2, ci, Smox, cort, CG5913, CG2217, St3, LysRS, CG9986, Not1, rudhira, CG10738, Skel, croc, Fas3, Alh-RI, mRpS29, eEF5, CG8668, rtv, CG11008-RA, zfh1,
Spn42Dd, Nep1, CG42516, CG6984, Ect3, ItgaPS5, kmr, PNUTS, Orc5, Tbcd, ADD1, kirre, Cdk2, Dlg5, mei-9, CG15019, CG11279, CG42806-RB, CG6357, Sld5, U4-U6-60K, EloC, AsnS, unc, Pdcd4,
CG11123, dan, Nup54, Usp10, BNIP3, COX5A, fz3, Pvf2, Drgx, CG13045, Cad74A, Sema1a, Coq3, fend, POLDIP2, CG15706, CG13124, Cad96Ca, CG16751, MCTS1, shn, tkv-RA, pns, dx, Rilpl,
lectin-28C, CG9626, Naus, CG1105, dlp, VhaAC39-1, CG13082, CG42535, CG9018, kuz, Cap-G, Pvr-RF, CG14270, obst-B, HBS1, Rcd-1, ssh, CG13901, Pfk, Rpt4-RA, Hs6st, Psi, superdeath, Dip2-RA, CG31041-RA,
CG32521-RA, CG10237-RC, Polr2L, CG2926, CG12950-RA, Alg13, ATPsynF, Dredd, chrb, CG42238, RhoGAP93B, CG31848, Lerp-RA, Cubn2, CG46316, Prp4k, D2hgdh, CG32221, Rh5, ArfGAP3, cyst, RfC38, CG15445, CG9752, PCNA,
Arc1, CG7900, CG42455, CG32763-RA, CG6479, Liprin-gamma, Itgbn, CG17839-RC, Pa1, mus302, Drak, hpo, pdm2, Targ3, Map205, Ufl1, lz, tmod, Trim9, Eip75B, Con, CG3376, Dbp73D, dsx, CG43293,
CG31188, CG3437, ppan, pdgy, bchs, CG17652, CG11980, wol, CG15715, SmD2, CG15528, CG4586, dgo, Rnf11, Mo25, HINT1, cass, CG11857, CG44774, cno, Nulp1, Pgant35A, ex, Cds, CG11396,
Tango6, Nepl19, FucTD, CG17110, Rme-8-RA, Dph5, Traf4, Ide, Socs36E, exu, RecQ5-RB, Pnn, CG11294, unc-104, Klp31E, SdhC, daed, SCAR-RA, tej, CG5757, CG17816, Dic1, l(2)gd1, CG6106, CG5114,
CG4853, CG7747, FucTB, HIPP1, CG2767, CG8020, wde, RecQ4-RA, CG14960, CG4511, tud, HDAC4-RB, CG33791-RB, alpha-catenin-related-RA, ZAP3, XNP, CG12171, Golgin104, Patr-1, Tep3, CG12769-RB, CG18213, tai-RA, hh, CycE,
CCDC53, Obp99b, Ald1, CG46280, CG15717, cta, mfr, Ark-RB, Gtp-bp, CG4686, CG4338, Hex-A, CG11873-RA, CG34308, Cyp6a9, Kdm5, CG7966, CG31064-RE, ttk, Mur2B, MCPH1, Dus1, Mlc2, scb, CG3909,
HipHop, Elp1, mrva, PMCA, CG3918, Sfxn2, Snap24, hbs, RAF2, mRpS11, Tep2, Trpm, Obp83g, CG5510, CG32313, Asciz, S2P, lds, Dref, Su(H), prg, drm, Ing3, Arv1, Oatp74D,
Pk92B-RC, Spn27A, CG12194, CG31650, CG44085, MTF-1, zpg, shg, Socs16D-RA, SCAP, CG42810, CG12134, mRpS30, ple, cin, SCaMC, CG1927, GILT1, CG42495, CG5727, PsGEF, Orp8, CG42542, CG14053-RA, CG33116,
CG3349, Zn72D, CG14220, tty, Lasp, Achl, Pen, Tpc1, CG14186, CG12391, olf413, Uqcc1, CG11586, Spn55B, CG4318, CG8679, Mitofilin, wdp, CG12768, CG32955, Nup58, CG13560-RA, Vap33, CG7049, l(2)k09022,
Nmda1, Liprin-alpha, Git, Tbh, CrebA, CG9215, CG44194, RtcB, ush, Non2, AGO2, dia, Scsalpha2, Naa60, CG42534, Ssl1, idc, sno, Sap47, Prp3, Syn2-RE, NijA, ics, isoQC, Cda5,
MED11, CG16786, CG11362, glo, Fkbp59, MED23, Ogdh, Pli, NaPi-III, Ero1L, CG43389, east, se, mRpL42, Ubc4, CG3009, atos, Aldh-RA, CG5715, CG16717, CG31937-RA, Nufip, CG12851, Zasp66, CG42306,
CG7810, Lmpt, sina, CG11700, mRpL35, CG15546, CG14645, bor, Prx3, CG33635, CG5151, Mdr49, CG8500, CG11927, CG15390, Rsod, vlc, botv, Non1, RecQ5, Prosalpha7, ana1, Inx3, Nhe3, upd3,
pic, Arf4, Mettl2, c(3)G, sbb, Vps26, Mkk4, IntS8, Aps, Efa6, CG43333, CG13954-RB, CG6006, GABA-B-R3, CCS-RA, CG9875, Gtpx, Slc45-1, Tango1, ValRS, CG11563, Rift, CG31522, Eip74EF, Mec2,
CG6465, Dis3-RA, Pvr-RA, ric8a, NaCP60E, CG33260-RB, Rabex-5, dah, CG11597-RA, CG3732, CG10581, CG11052, RanGAP, ND-B18, CG10337, CG14441, msl-3, CCT4, CG13762-RB, CG33514, RFeSP, CG32301-RC, me31B, CG5116, Psa-RC,
Spc25, Dlip2, CG33260-RC, Caper, Chchd3, Tre1, CG14435, MED1, TppII, JMJD7, EMC3, levy, Fbl6, Got2, lectin-24Db, CG5726, Vha68-2, Sec61beta, CG13501, Pss, TwdlE, CG12237, fand, Sin1, RpL39,
Nt5b, Duox, itpl1, Rif1, psidin, CG34221, Opa1, Lipt1, conv, Lst, CG18278, Mmp1, CG3104, CG34415-RC, gny, CG6126, CG13919, trol, CG7781, slv, Nost, dsd-RA, CG6610, upd2, l(3)82Fd-RN,
Camta, DEF8, CG30122-RB, CG11413, ast, CG33284-RA, CG33941, CG10126, beta4GalNAcTA, mnd-RE, SREBP, CG33230, CG14711, qless, Polr2J, msps, prel, ReepB, Hen1, grn, CG17646, eco, bin3, CG1092, CG6428,
Alg3, jtb, form3-RA, Dmtn, CG43113, pins, Or88a, HP1c, scaf6, BEAF-32-RA, dind, S6KL, pyd, RYBP, Elp2, CG5746, MFS3, CG5554, GstO2, CG30492, GstE11, CG45088, Suv3, CG9346, boca,
CG7871, bi, sNPF, GLaz, CG42784, Rrp5, CG33640, Cyp40, Prp40, mRpL48, Sil1, CG3847, Tsp97E, tal-AA, SpdS, dgt5, MRP, CG42380, shep, CG13784, CG31195, stas, Plzf, CG7785, PDZ-GEF,
Cpr, Alg9, shn-RC, CG5466, CG31763-RA, jet, Slbp, BORCS6, ImpE1, Trpgamma, CG18766, RtGEF, CG32679, CG14903, MME1, Acp76A, poe, Syx16, Bruce-RA, Ire1, CG34355, ntc, CG6583, numb, cv-c,
yuri, rdgBbeta, Acn, east-RB, ths, Hsp23, CG8298, Ns1, Ptp69D, CG9469, Vinc, dre4, GstE14, CG4036, hoip, cyr, kri, Cyfip, pon, cutlet, CG6923, BTBD9, Cpr49Ah, NiPp1, CG3038,
betaCOP, Galk, CG12576, CG18135, Smr, CG13605, CG14434, Ir60e, CG18815-RA, Usp16-45, CG42232, CG5835, CG4970, Cf2, Keap1, CG43062-RA, CG6163, CG12177, rump, Ugt316A1, viaf, e(y)3, Rab35, Usp14, CG33484-RA,
CG32022, Nepl20, RNASEK, Dp1, CG4949, CG4293, PGAP5, Aats-val-RA, RpL11, CG8892, CG45086, CG34352-RA, MFS17, Kap3, aus, jb, CG13912, Sf3b2, CG32164-RA, CG8944, CG42663, jigr1, CG33275-RC, Pp1alpha-96A, CG7943,
mino, CG17721, Pi4KIIIalpha, CG42676, alc, mdu, sofe, CG17660, IPIP, CG16833-RB, CRAT, CG31169, RpL10, Sema1b, Mocs1, CG1812, CG31279, Ubqn, CG15514, CG14312, Cypl, wal, Tmhs, PhKgamma, CG11597,
PTP-ER, bon, NKCC, Pex10, Fit2, MTA1-like, rhea-RA, Toll-9-RA, Ddr, Nf-YC, CG14036-RA, vers, CG33493-RA, CG10863, Tep4, CG7878, CG32195, vtd, PGRP-LC, Ykt6, DIP2, Gr97a, red, CG17834, CDK2AP1,
CG9798, Pef, CG7546, Tsp42Ed, Nop17l, SoxN, Mau2, kek1-RA, Glg1, CG31619-RB, Dp, EMRE, MESR4-RB, CG3008, pcx, CG45428, CG6638, T48, Hmt-1, Sox21b, klu, Gmer, dpr20, CG17249, CG13339,
CG12182, Wdr92, insc, CG9485, CG18507-RB, dbeta3GnT, CG14985-RB, CG6454, Dr, CCT7, brv3, CG9332, H15, Tet, mRpL11, Pyroxd1, Ak3, CalpC, CG13921-RC, CG31041, Chchd2, CG6015, Upf2, CG11136-RA, LRP1,
Z600, neb, JhI-21, Sbds, Rpt1, CG42724, crq, QC, CG8173, papi, CG3534, Syn, mld-RA, CG32308, eIF3h, CG18528, Atxn7, simj, CG12121, mud, HIP, CG15249, CG12698, mRpL15, hdly,
galectin, Hibch, Vta1, Nagk, CG32483, eIF1A, CG17078, Kpc2, Rdh, Wdr37, ken, Adar, msd1, Mcm2, ATPsynepsilonL, p130CAS-RA, blp, Spf45, Sec31, cathD, CG13707, Cyp6a16, Polr3D, Rap2l, E(spl)mdelta-HLH,
CG31637, bel, Dhc64C, CG30484, drosha, DIP-epsilon, CG6788, KP78b, l(3)neo38, CG32095, pita, Nup107, CG1317, tefu, CSN3, CG4553, CG44245, Zip99C, gce-RA, CG11357, UQCR-Q, CG11777-RA, mRpS14, Fbxo42, Snx27,
CG42740-RA, CG17681-RA, Atg6, CG17370-RC, c(2)M, rho, CG3358, CG10395, Mrgn1, Pif1A, CG5126, CG4927, CG2875, CG9281, BcDNA:LD21794, CG17648, soti, Acbp1, Rack1, al, TMS1-RA, Cap-H2-RB, Lsm12a, CG14762-RA, Mul1,
egg, MESR3, Sema2b, CG12118, Ir60b, CG10809, Pfdn1, aru-RA, Nepl8, BthD, His3, CG34228, c12.2, CG8617, Cul5, CG9609, Mccc1, GatC, pum, TyrRS-m, aft, CG17323-RA, tok, Antp, CG3225,
eIF1, cer, mt:ATPase8, fzy, Hcf, syd, CG10011, Rox8, Cdc5, btsz, CG33555-RA, CG7985, Rrp6-RB, mus301, Taz, Nuak, Mbs-RA, l(1)G0196, Thd1-RA, klar, mars, CG3061, CG2747, Usp5, Nle,
Urm1, mst, a10, CG30154, CG32741-RA, CG5214, CG10738-RA, Surf1, RabGGTb, Pus10, PpV, ctp, dock, CCT5, Drp1, CG15133, kay, Cyp6a17, Ho, CG8468, RanBP3, Indy, CG17104, Hou, CG17068,
CG32016-RC, dUTPase, Rab7, CG8372, atk, Stip1, Nnf1a, dpn, pros, CG34199, Smg6, TTLL12, nrm, CG4598, p53, row, CG14408-RC, Pp2C1, Bem46, CG4702, Pdk1, l(3)04053, Taf11, cher, pre-mod(mdg4)-I,
Ndf, drongo, Galphai, CG9586, rdgA, CG32436, CG34315, CG14154, Mgat3, Cpsf73, CG42718-RA, Caf1-105, CG13631, Sec8, CG32541-RA, RpL18, CG33228, CG7806, CG17883, Asx, FLASH, 18w-RA, Mfe2, Dph2, CG4281,
RpS25, grsm, Acyp2, CG32318, ReepA, Nup44A, Yeti, mRpS21, goe, E2f1, CG2611, Rad23, ktub, EMC2B, blot-RC, Syn2, ND-B14.5B, Kap-alpha1, CG5250, CG11638-RA, Nep2, Reg-2, CG11333, Pits, prage,
CG8132, gsb-n, Ccdc85, tna-RB, Med, Cpr62Bb, Cp190, Pldn, ClpX, Trp1, RhoGAP68F, Shrm, CG43739, CG2938, l(2)dtl, trem, Mnr, Fic, hdm, CSN8, CG10366, BcDNA.GH03108, CG9330, CG3164, Meics,
Rab4-RB, Jasper, Spt, loaf, CG12075, Dys, Ptx1, Hel89B, roh, Sox14, wun, CG17219, RpS19a, CG5087, Etl1, Su(Tpl), CG33111, CG12402, CG1309, Cenp-C, Cap-H2, CG31232, l(3)82Fd-RJ, CG11454, Rab3-GAP,
IntS4, Phae1, rut, RpS28a, CG1172, Msr-110-RC, PI31, Hyls1, Dcr-2, CG10866, Hacd1, SRPK, fus, ThrRS, Nipped-A, CG5646, Uch, AspRS, gammaTub37C, CG32452-RB, Klp10A, pit, bur-RA, CG13560, CG10731,
Arp3, gcl, asun, CG32708-RA, mRpL23, Tbca, RpL28, CG11608-RA, vas, CG32263-RA, CG7692, CG8405, Cortactin, rtet, TBC1D5, CG8435, Gp150, ire-1-RC, CG5174, RpS20, CG3641, rpk, Snx1, Rap1, Set2,
Apt1, tai, pelo, CG14830-RA, CG9922, Blos4, Mpc1, CG7227, gce, sm, CG8042, L, Psf2, tsu, CG2991, Xbp1, CG5776, Su(var)2-10-RG, Fem-1, CG12010-RB, Baldspot, MED14, CG32554, CG2258, siz,
Su(dx), Msh6, CG12159-RA, Ist1, CG17754, COX4, CG1896, yellow-b, Arms, ZnT41F, CG3253, Men-b, Prosalpha4, Lrr47, Aats-lys-RC, mbc, Adss, Rtnl1-RD, spz, Pdhb, Csl4, PICK1, Nthl1, CG11360, Cbp20,
Strip, PGRP-LA, CycB3, Nopp140, Prat, baf, unc-5, Pc, ksr, Alas, Arl1, Vps45, CG45079, rux, spict, Mat1, Gug, Dhpr, Rexo5, Got2-RA, CG10333, wrd, mey, mtDNA-helicase, CG7130,
COX8, Rab14, Rab32, CG15283, Naprt, CG5558, l(3)07882, msi, Osi3, CG13252, cad, CG30377-RA, wbl, Cep135, CG15011, Akap200, Patronin, mwh, CG12581-RA, DCTN1-p150, Atf-2, Kpc1, CG7110, MagR, sgll,
BcDNA.GH05095, Cdc7, Spn28B, mldr, Ced-12, wge, CG17211, pico, ABCD, His1:CG33801, Rbp6, spartin, Ada2a, HemK1, Polr2C, Gga, gek, CG17544, CG3764, Mondo, nopo, norpA, mon2, elgi, CG1663,
CG32647, Nxf3, CG16989, Gp210, CG13760, koko-RF, wek, Golgin245, aux, ppk12, Rfx, CG10137, Drep1, polybromo-RA, CG33632, babo, SmE, eIF3m, CG33017-RB, Adk3, Ge-1, RagC-D, a6, Bap55, Spn42De,
GlnRS, CG32194, vari, CG16812, Zwilch, CG2006, CG3594, Apoltp, bab2, wuho, eIF3a, CG3097, CG6686, Snap29, cid, CG17327, Ac78C-RA, Nufip-RA, Vsx1, MESR4, mfas, Ptpa, ArgRS-m, CG12535, HmgZ,
bowl, Shawn, CG10479, CG18081, Fib, Cals, CG8155, CG15118, ABCB7, CG15744-RA, Pgam5, CG31688, vib, DnaJ-H, key, B-H2, Rh4, Nadsyn, CG5281, CG3744, raw, heph, x16, ear, Ccm3,
REG, Piezo, Desat1, Gpat4, eIF4E6, ix, Sym, tup, Sec63, mRpL32, Imp, CG8613, CG10237, Mnn1, sax-RB, pre-mod(mdg4)-H, CG11109, CG16903, vkg-RA, Mdh1, Iyd, CG11963-RB, Prosbeta7, Prestin, Cndp2,
Notum, Fkbp12, Prestin-RA, nSMase, CG33523-RD, GstT2, be, pad, RfC4, RpL5, CG34001-RA, Obp47b, cindr, CG7920, CG13896, tun, Rheb, CG11779-RA, Paip1, hyd, Acsl, CG8490, Top2, mthl10, La,
PpN58A, CG42764, Pih1D1, pcm, Atg3, CG1628, Kah, RhoBTB, CG32473, Prosap, Oscillin, CG14712, mfrn, CG1737, Tctp, mRpL12, prod, CG3651, P32, bora, ND-15, Slik, Cht5, slgA, ens,
CG4972, Pex11c, neur, su(sable), mt:CoIII, CG1024, Rpn6, CG4615, Rab40, CG32276, ppk29, flap, BCAS2, CG2972, Arts, CG14610, Wdr81, mRpL53, Cln7, vih, p38b, Eph-RC, spri, CG17508, Doc3,
Nmdar1, CG17646-RA, Rsf1, CG11975, CG32772, alpha-Est10, Ac13E, CG16959, CG2260, TTLL5, CG10344-RA, Dip-C, alpha-Man-IIb, CG2519, Cpr92F, CG6656, osa, eIF3l, Cen, yata, Bmcp, Vha14-1, LanB2, Sqor, Hsp60A,
Sec61alpha, Dll, wkd, Hpr1, cyp33, CG3740, Fas2, UQCR-C1, RN-tre, CG34203, mindy3, CG10949, Pex12
